Organism: Mus musculus
Source: miEAA, NPInter mature

microRNAs (11):
mmu-miR-15a-3p, mmu-miR-15b-3p, mmu-miR-16-1-3p, mmu-miR-1907, mmu-miR-195a-5p, mmu-miR-195b, mmu-miR-322-3p, mmu-miR-497a-5p, mmu-miR-6342, mmu-miR-6353, mmu-miR-6419

microRNA set: Naa25
